Gene group: Chitin deacetylases (CDAC)
Species: Drosophila melanogaster
Database: FlyBase gene groups
Identifier: FBgg0001804
Parent terms: subgroup of Chitin deacetylase-like family (CDA); subgroup of Carbon-nitrogen hydrolases of linear amides (CNHLA)

Members (4):
Cda5, Cda9, serp, ChLD3
